# head and neck cancer

Organism: Drosophila melanogaster
Source: Alliance of Genome Resources disease annotations
Evidence codes: IEA electronic annotation

An organ system cancer that arises in the head or neck region. This region includes the nasal cavity, sinuses, lips, mouth, salivary glands, throat, or larynx.

Associated genes (9):
- CycG (Cyclin G): marker via orthology, IEA based on CCNG1 (Hsa), CCNG2 (Hsa)
- GstT1 (Glutathione S transferase T1): implicated via orthology, IEA based on GSTT1 (Hsa)
- GstT2 (Glutathione S transferase T2): implicated via orthology, IEA based on GSTT1 (Hsa)
- GstT3 (Glutathione S transferase T3): implicated via orthology, IEA based on GSTT1 (Hsa)
- GstT4 (Glutathione S transferase T4): implicated via orthology, IEA based on GSTT1 (Hsa)
- Kdm4A (Lysine demethylase 4A): implicated via orthology, IEA based on KDM4C (Hsa)
- Kdm4B (Lysine demethylase 4B): implicated via orthology, IEA based on KDM4C (Hsa)
- spo (spook): implicated via orthology, IEA based on CYP1A1 (Hsa)
- spok (spookier): implicated via orthology, IEA based on CYP1A1 (Hsa)

Further genes annotated to more specific terms (35):
CycD, WDR79, smal, mnd, Xpc, Diap2, Diap1, Fancm, Cyp18a1, CD98hc, hyx, Cyp303a1, Cortactin, CG7379, Ddr, Fancl, Psi, Cyp304a1, Eaat1, Cyp305a1, CG32354, D, Spn28Dc, htl, p53,
btl, JhI-21, Jra, Mkk4, hop, gb, Ogg1, kay, Egfr, FANCI

Identifier: DOID:11934
Synonyms: cancer of head and neck; head/neck neoplasm; head and neck malignant neoplasia; head and neck neoplasm; head and neck tumours; tumor of head and neck
Parent terms: is a organ system cancer; is a Head and Neck Neoplasms
Child terms with annotated genes: head and neck carcinoma (35)
